CYS4
Saccharomyces cerevisiae, YeastEnrichr library PPI Hubs BioGRID 2018

Set type: interaction partners of the named gene

Genes (57):
TEF1, RPT5, SIR3, EXP1, PAT1, ERG11, VID24, SWA2, SBP1, NMD3, SEN15, KAR2, ALD6, KSS1, CDC28, ERR3, TCA17, SKP1, SLD2, PSG1, CYS4, SEC24, RMP1, STH1, SSC1,
CCR4, RPN11, POL30, TIF4631, HRR25, DHH1, RPB2, SAM50, YGL081W, HAP2, TUB2, CSM1, YCK1, TUB1, RVB1, PXA2, RPN10, RFA3, RNR3, SMT3, TEM1, WAR1, BFR1, GID7, HSP82,
SPT2, SSB2, UBC, SSE1, VMA2, NAB2, MMS22
